ATMIN (Homo sapiens): relations recorded in curated interaction databases

ATMIN interacts with ATM (IntAct/BioGRID) [PMID 17525732, 25092319]; ATR (BIND) [PMID 15933716]; BRAP (IntAct/BioGRID) [PMID 25820252]; CAPN13 (IntAct/BioGRID) [PMID 28514442, 33961781]; CHEK2 (BIND) [PMID 15933716]; DYNLL1 (BioGRID) [PMID 33961781, 35271311]; DYNLL2 (BioGRID) [PMID 33961781, 35271311]; HNRNPL (BioGRID) [PMID 28611215]; OAS2 (BioGRID) [PMID 33961781]; PPARG (BioGRID) [PMID 30699358]; SPECC1L (IntAct/BioGRID) [PMID 28514442, 33961781]; TOP3B (BioGRID) [PMID 35748872]; UBR5 (BioGRID) [PMID 25092319, 30699358]; WRNIP1 (BioGRID) [PMID 26549024].